Relations of Homo sapiens KIR3DL1 in curated interaction databases, through Pathway Commons

KIR3DL1 interacts with B2M (IntAct) [PMID 27649529]; BMP10 (IntAct/BioGRID) [PMID 32296183]; CDK3 (HPRD) [PMID 11733001]; FAM114A2 (IntAct/BioGRID) [PMID 26186194, 28514442, 33961781]; HLA-A (IntAct) [PMID 25740999, 27649529]; HLA-B (IntAct/HPRD) [PMID 8046332, 22020283, 25480565, 25740999, 27649529]; HLA-F (IntAct) [PMID 27455421, 27649529]; HNF1A (BIND) [PMID 14988562]; IGKC (IntAct) [PMID 22020283, 25480565, 25740999]; KIR2DL1 (BioGRID) [PMID 33961781]; KIR2DL2 (BioGRID) [PMID 26186194, 28514442]; KIR2DS2 (IntAct/BioGRID) [PMID 26186194, 28514442, 33961781]; KIR3DS1 (IntAct) [PMID 28514442]; PCDH1 (BioGRID) [PMID 33961781]; RPS6KB1 (IntAct/BioGRID) [PMID 21988832]; SMCO4 (IntAct/BioGRID) [PMID 32296183]; THSD7B (IntAct/BioGRID) [PMID 32296183].